GO term: positive regulation of inositol phosphate biosynthetic process
Species: Rattus norvegicus
Database: Gene Ontology annotations
Description: Any process that increases the rate, frequency or extent of inositol phosphate biosynthesis. Inositol phosphate biosynthetic processes are the chemical reactions and pathways resulting in the formation of an inositol phosphate, 1,2,3,4,5,6-cyclohexanehexol, with one or more phosphate groups attached.
Identifier: GO:0060732
Parent terms: is a positive regulation of phosphorus metabolic process; is a regulation of inositol phosphate biosynthetic process; is a positive regulation of carbohydrate metabolic process; is a positive regulation of alcohol biosynthetic process
Regulates: positively regulates inositol phosphate biosynthetic process
Child terms with annotated genes: positive regulation of inositol trisphosphate biosynthetic process (7)
Aspect: biological process
Evidence codes: IDA direct assay; IEA electronic annotation; IMP mutant phenotype; ISO sequence orthology

Genes annotated directly (8):
- Mas1 (MAS1 proto-oncogene, G protein-coupled receptor): involved in, IDA PMID:1332507
- Snca (synuclein alpha): involved in, IEA; ISO
- Pth (parathyroid hormone): involved in, IEA; ISO
- Ntsr1 (neurotensin receptor 1): involved in, IMP PMID:11861328
- Ptafr (platelet-activating factor receptor): involved in, IDA PMID:8798508
- Avpr1b (arginine vasopressin receptor 1B): involved in, ISO
- Pth1r (parathyroid hormone 1 receptor): involved in, IDA PMID:19608645
- Adcyap1r1 (ADCYAP receptor type I): involved in, IDA PMID:8396727; IDA PMID:8943280

Further genes annotated to more specific terms (7):
Pou1f1, Lhcgr, Plcd1, Gper1, Myh9, P2ry6, P2ry1
